Organism: Homo sapiens
Source: miEAA, miRWalk GO mature

microRNAs (13):
hsa-miR-16-5p hsa-miR-15a-5p hsa-let-7a-5p hsa-miR-21-5p hsa-miR-155-5p hsa-miR-146b-5p hsa-miR-210-3p hsa-miR-9-5p hsa-miR-335-5p hsa-miR-26b-5p hsa-miR-146a-5p hsa-miR-92a-3p hsa-miR-98-5p

microRNA set: GO0010884 positive regulation of lipid storage
